Organism: Homo sapiens
Source: CellMarker 2.0
Tissue: Colon
Condition: normal

Marker genes (18):
- CCR5 (C-C motif chemokine receptor 5): experiment (PMID 30737144)
- CCR6 (C-C motif chemokine receptor 6): experiment (PMID 30737144)
- CCR7 (C-C motif chemokine receptor 7): experiment (PMID 31348891)
- CD3: experiment (PMID 31217164)
- CD3D (CD3 delta subunit of T-cell receptor complex): experiment (PMID 31348891)
- CD4 (CD4 molecule): experiment (PMID 30383225)
- CD69 (CD69 molecule): experiment (PMID 30383225)
- CD8A (CD8 subunit alpha): reported as CD8; experiment (PMID 30383225)
- CD8B (CD8 subunit beta): experiment (PMID 31348891)
- CTLA4 (cytotoxic T-lymphocyte associated protein 4): experiment (PMID 31348891)
- CXCR3 (C-X-C motif chemokine receptor 3): experiment (PMID 30383225)
- CXCR6 (C-X-C motif chemokine receptor 6): experiment (PMID 31348891)
- FOXP3 (forkhead box P3): experiment (PMID 31348891)
- IL2RA (interleukin 2 receptor subunit alpha): reported as CD25; experiment (PMID 30383225)
- NFKBIA (NFKB inhibitor alpha): experiment (PMID 34286847)
- PSMB9 (proteasome 20S subunit beta 9): experiment (PMID 34286847)
- PTGDR2 (prostaglandin D2 receptor 2): reported as CRTH2; experiment (PMID 30383225)
- TFRC (transferrin receptor): reported as CD71; experiment (PMID 30383225)

Cell type: T cell, Colon
Cell Ontology: CL:0000084
Papers: High Serum sCD40 and a Distinct Colonic T Cell Profile in Ulcerative Colitis Associated With Primary Sclerosing Cholangitis. Journal of Crohn's & colitis 2019 (PMID 30383225) | Single-Cell Transcriptomics of Regulatory T Cells Reveals Trajectories of Tissue Adaptation. Immunity 2019 (PMID 30737144) | Intrinsic Resistance to Immune Checkpoint Blockade in a Mismatch Repair-Deficient Colorectal Cancer. Cancer immunology research 2019 (PMID 31217164) | Intra- and Inter-cellular Rewiring of the Human Colon during Ulcerative Colitis. Cell 2019 (PMID 31348891) | Transcriptome-Wide Association Study for Inflammatory Bowel Disease Reveals Novel Candidate Susceptibility Genes in Specific Colon Subsites and Tissue Categories. Journal of Crohn's & colitis 2021 (PMID 34286847)
